Transcription factor: EAF1 (ELL associated factor 1)
Species: Homo sapiens
Database: TFLink, small- and large-scale evidence

Targets (1):
ELL
